Organism: Xenopus laevis
Source: Gene Ontology annotations
Aspect: biological process
Evidence codes: ISS sequence or structural similarity

Genes annotated directly (3):
- rnf8.L (ring finger protein 8, E3 ubiquitin protein ligase L homeolog): acts upstream of or within, ISS
- rnf8.S (ring finger protein 8, E3 ubiquitin protein ligase S homeolog): acts upstream of or within, ISS
- wdr24.L (WD repeat domain 24 L homeolog): acts upstream of or within, ISS

GO term: protein K6-linked ubiquitination
A protein ubiquitination process in which a polymer of ubiquitin, formed by linkages between lysine residues at position 6 of the ubiquitin monomers, is added to a protein. K6-linked ubiquitination is involved in DNA repair.
Identifier: GO:0085020
Synonyms: protein K6-linked polyubiquitination
Parent terms: is a protein polyubiquitination
